# precorrin-2 dehydrogenase activity

Organism: Candida albicans SC5314
Source: Gene Ontology annotations
Aspect: molecular function
Evidence codes: IBA biological aspect of ancestor

Catalysis of the reaction: NAD+ + precorrin-2 = 2 H+ + NADH + sirohydrochlorin.

Genes annotated directly (1):
- MET8 (bifunctional precorrin-2 dehydrogenase/sirohydrochlorin ferrochelatase): enables, IBA

Identifier: GO:0043115
Synonyms: 1,3-dimethyluroporphyrinogen III dehydrogenase activity; dihydrosirohydrochlorin dehydrogenase activity
Parent terms: is a oxidoreductase activity, acting on the CH-CH group of donors, NAD or NADP as acceptor
